actin cortical patch assembly
Aspergillus nidulans FGSC A4, Gene Ontology annotations

Assembly of an actin cortical patch, a discrete actin-containing structure found at the plasma membrane of fungal cells.

Identifier: GO:0000147
Parent terms: is a cellular component assembly; is a cortical actin cytoskeleton organization; is a actin cortical patch organization
Aspect: biological process
Evidence codes: IBA biological aspect of ancestor; IEA electronic annotation

Genes annotated directly (5):
- ANIA_01462 (cytoskeletal protein-binding protein SLA1): involved in, IBA
- ANIA_10515 (putative serine/threonine protein kinase): involved in, IBA
- ANIA_03732 (DUF2013 domain-containing protein): involved in, IBA
- ANIA_02756 (protein slaB): involved in, IEA
- ANIA_03696 (epsin): involved in, IEA
